Compounds and their targets, Probes & Drugs
Organism: Homo sapiens
Each line gives the genes, then the name.

CYP19A1 (biochemical pActivity 6.11); CYP11B2 (biochemical pActivity 7.58) -> PD182023
CYP19A1 (biochemical pActivity 6.12) -> PD180155
CYP19A1 (biochemical pActivity 6.12) -> PD180174
CYP19A1 (biochemical pActivity 6.12) -> PD181579
CYP19A1 (biochemical pActivity 6.12) -> BAS 11404029
CYP19A1 (biochemical pActivity 6.17) -> PD183019
CYP19A1 (biochemical pActivity 6.3) -> NSC-613604
CYP19A1 (biochemical pActivity 6.3); TBXAS1 (biochemical pActivity 6.54) -> PD182372
CYP19A1 (biochemical pActivity 6.33) -> PD181028
CYP19A1 (biochemical pActivity 6.36) -> PD217652
CYP19A1 (biochemical pActivity 6.36); CYP11B2 (cellular pActivity 7.6); CYP11B1 (cellular pActivity 7.57) -> PD182097
CYP19A1 (biochemical pActivity 6.37) -> PD180678
CYP19A1 (biochemical pActivity 6.4) -> (2S)-abyssinone II
CYP19A1 (biochemical pActivity 6.41) -> PD178856
CYP19A1 (biochemical pActivity 6.41); CYP11B2 (cellular pActivity 6.46); CYP11B1 (cellular pActivity 7.15) -> PD180744
CYP19A1 (biochemical pActivity 6.48); CYP11B1 (cellular pActivity 7.54); CYP11B2 (cellular pActivity 7.05) -> PD119615
CYP19A1 (biochemical pActivity 6.54) -> PD217907
CYP19A1 (biochemical pActivity 6.55) -> PD218305
CYP19A1 (biochemical pActivity 6.57) -> NSC-93358
CYP19A1 (biochemical pActivity 6.58); AR (agonist) -> Boldenone
CYP19A1 (biochemical pActivity 6.6) -> MR-16089
CYP19A1 (biochemical pActivity 6.69) -> PD179569
CYP19A1 (biochemical pActivity 6.71); HMOX1 (biochemical pActivity 5.6) -> PD119608
CYP19A1 (biochemical pActivity 6.75) -> PD181186
CYP19A1 (biochemical pActivity 6.76) -> MR-20492
CYP19A1 (biochemical pActivity 6.8) -> PD179230
CYP19A1 (biochemical pActivity 6.8) -> N-[2-(4'-Nitrophenyl)ethyl]-imidazole
CYP19A1 (biochemical pActivity 6.82) -> Letrozole Intermediate
CYP19A1 (biochemical pActivity 6.89); CYP11B1 (cellular pActivity 8.21); CYP11B2 (cellular pActivity 7.96) -> PD182610
CYP19A1 (biochemical pActivity 6.89); CYP11B2 (biochemical pActivity 7.56; cellular pActivity 7.56); CYP11B1 (biochemical pActivity 7.09; cellular pActivity 5.3) -> PD178916
CYP19A1 (biochemical pActivity 6.96) -> MR-20494
CYP19A1 (biochemical pActivity 7.0) -> PD183020
CYP19A1 (biochemical pActivity 7.0) -> NSC-625409
CYP19A1 (biochemical pActivity 7.0); CYP11B1 (cellular pActivity 7.63); CYP11B2 (cellular pActivity 7.99) -> PD182470
CYP19A1 (biochemical pActivity 7.0); CYP11B2 (biochemical pActivity 7.66) -> PD181608
CYP19A1 (biochemical pActivity 7.0); MAZF (biochemical pActivity 4.85) -> ISOLICOFLAVONOL
CYP19A1 (biochemical pActivity 7.04) -> PD179036
CYP19A1 (biochemical pActivity 7.04) -> MR-20496
CYP19A1 (biochemical pActivity 7.05) -> PD179540
CYP19A1 (biochemical pActivity 7.0; cellular pActivity 6.6) -> PD120010
